Organism: Sus scrofa
Source: Gene Ontology annotations
Aspect: biological process
Evidence codes: IEA electronic annotation

Genes annotated directly (2):
- NPR2 (natriuretic peptide receptor 2): involved in, IEA
- STRA6 (signaling receptor and transporter of retinol STRA6): involved in, IEA

Further genes annotated to more specific terms (3):
LRP2, RBP4, LHX1

GO term: female genitalia development
The process whose specific outcome is the progression of the female genitalia over time, from formation to the mature structure.
Identifier: GO:0030540
Synonyms: female genital development
Parent terms: is a genitalia development; part of female sex differentiation
Child terms with annotated genes: female genitalia morphogenesis (1); vagina development (3)
